Organism: Homo sapiens
Source: Harmonizome dataset JASPAR Predicted Human Transcription Factor Targets 2025
Set type: transcription factor
Association: target gene-transcription factor associations predicted using known transcription factor binding site motifs
Measurement: association by computational motif search

Genes (2500):
H4C15, AKAP17A, H3C7, H2BC4, KLB, ABCB1, TAS2R10, DLC1, ODAM, OR6C3, RFC3, FCRLB, OR8H2, UGT2A1, OR9H1, ASMTL, SLC34A2, XPOT, IL17F, VPS72, H2AC11, OPN3, ABCA10, OR8I2, LURAP1L,
COL28A1, CDC73, TMPRSS15, MRPL48, PP2D1, TCEAL6, LRP12, OR8H3, TFEC, IL20RB, AKR1C1, CAPN7, FABP2, CTIF, LRIF1, FCER1A, OR51L1, SACM1L, DHRS9, TUSC3, SYNPR, ZNF547, CYLC2, F13B, GIMD1,
ZSCAN9, P2RY12, ZNF554, OR2G3, UBE2E3, OR2G6, DMAC1, RBM14-RBM4, ANKFN1, SLC39A13-AS1, UBN2, DUSP28, OR2K2, PMPCB, KRTAP2-2, DNAJC12, TFB1M, PCDHA4, API5, DEFB112, PRAMEF26, CEP44, RFPL4A, PRDM7, ANXA10,
CXCL13, GPR52, VAMP7, NSUN6, ARL5B, SSU72L6, NPVF, TRIM50, FKBP6, MEP1A, KLHL4, COL14A1, OR11H7, NAT8, CACNG8, REG1A, OR2L3, ABCA9, OR8U1, STXBP5L, SCN3A, PNKD, DGKB, FBF1, GABRA1,
COPS3, OR5AL1, GYPE, SPDYA, OR6F1, ABHD5, CLEC1B, CEP290, PCDHA11, OR4L1, LY6G6F, OR2L5, CRLF2, PCDHA8, IMPG2, MMRN1, TMPRSS11F, VN1R5, GLYAT, OR2B2, ARG2, BRDT, NNT, ACTL7A, ALG10B,
MON1B, FAM240A, SLCO1B1, PCDHGA3, CEP120, PSMD9, SYK, INO80B, CLEC17A, RNF138, EFCAB3, ALPK3, TDP1, CD83, HADH, PKD2L2, PCDHB7, MYH13, SLC25A46, VWA2, OR2L8, EFCAB11, ASB11, EXOSC8, COPS2,
RNF185, FOXC2, FAABTP, SLCO1B3, DYRK1A, YY2, MACIR, ACSS3, OLFML3, DDI2, ARHGEF7, SCHIP1, EYA4, OR8H1, OR2L13, TMPRSS11A, RNASE9, INSL5, RUNX2, HSPA2, GFRA1, TMPRSS11E, PCDHA6, TSLIG3B, PCDHB6,
MFSD11, NOX3, OR51A7, PCDHGA7, LRRC37A3, INCENP, KLRC1, DAPK1, FKBP1C, BTNL2, DSCAM, RFPL4AL1, SENP6, EYS, SLC22A14, ZC2HC1B, MYRFL, LRRC2, THSD1, CSN1S1, OR4K14, TCEAL1, PSKH2, OR5D13, WFDC11,
CLEC7A, CXCL10, DGUOK, ZC3HAV1, UGT2B28, IFNA2, OLR1, CLDN10, PRR23D2, CLEC2D, ANKRD30B, HEPH, TJAP1, SUCNR1, ASB17, TMEM214, GNAT3, PCDHA3, TFPI, COL5A2, OR5L2, AMTN, DCAF8L2, SERPINI2, ZBTB33,
BCL11B, DYNAP, PIK3C2G, OR4Q3, LPL, UTS2, KERA, ANO5, IFNAR1, COBLL1, ANKRD22, CYP7A1, GMNC, PMCH, CD200R1, MPZ, OR4P4, OR5B12, TMLHE, FAM110B, UGT2B10, GOLGA8N, HTR3E, LIPN, FEM1C,
CASR, OR2T5, ZNF765, FAM47E-STBD1, PTTG2, KLHL12, CPA5, GOLGA8T, GOLGA8H, TRIP4, PCLAF, OR4S2, IL1RN, CXXC1, GPRC5D, ZNF707, GAPT, RXFP2, CCNG1, MSS51, OR1L8, SLCO2B1, OR5T3, NOP10, APOL6,
ZSWIM2, AGBL3, CACYBP, RASSF3, SMARCAD1, SLC22A9, EBLN2, PIGT, ATMIN, SASH1, ALMS1, PBK, GOLGA8J, NEO1, ST6GALNAC5, CTAGE8, GOSR1, PCDHGA6, OR2I1, OR11H12, FGF13, HMGCR, IFNE, MUC15, TRAPPC3L,
KNL1, ARHGEF12, LYPD6, AKR1E2, ANAPC16, ADPRHL1, MSANTD3-TMEFF1, SNX7, KCNJ2, GULP1, RBL1, PSD4, CIP2A, CPM, MS4A3, KLHL5, RAB18, CADPS2, OR10C1, MGAT4C, SPDYE8, VEPH1, SULF1, FBXL2, ANGPTL3,
EQTN, SLC22A1, OCLN, BUB1B-PAK6, PCDHGA12, KCNU1, THBS2, ARHGAP19, TOX4, VPS45, RMND1, SLC24A4, KRTAP2-3, ZNF776, KRTAP19-4, DEFB119, OR5I1, OR4N2, ATP6AP2, DNAJB13, SOX4, DEFB114, TXLNB, MOGAT1, RHOJ,
MUC13, TMPRSS11D, OVCH2, STXBP3, LYZL4, KAT14, OR10A7, SERPINB8, ENTREP1, FRMPD4, NME9, NCOA7, CDH19, NFAT5, SLC2A11, CD2, MXD1, CDK1, CDC23, C4BPB, CTR9, PBOV1, TMEM212, ZFP69B, TRIM64C,
OR8D1, SLC5A12, CYLC1, TSPAN19, LRRIQ1, TMIGD3, OR2F1, WDPCP, CHAC2, TRIM74, TSPAN6, SPATA31D1, ARID5B, WDR54, HGD, RRN3, UGT2B4, KRTAP20-1, LINC02762, TRIM43, AASDHPPT, AP1M1, PCDHGA9, ADH1A, NT5C1B-RDH14,
C8A, IMPG1, HFE, CLRN3, TMEM207, SUGCT, OR5J2, SPTA1, LRRC69, NPY4R2, MMP27, H2AC4, MAP3K19, PM20D2, DYNC2H1, POLR1B, TLCD5, OR8A1, SSU72L5, NOX4, HNRNPH2, OR7D4, ALDH8A1, GCG, LRRC39,
VAPB, DMTF1, DMRTB1, ENTHD1, MRPS30, SLC40A1, CRB1, GLRX5, PTP4A1, LECT2, CNGB3, TMEM39B, NFIA, PLN, MAGEB10, A4GNT, OMD, OR4Q2, RGS21, STRADB, CD200R1L, TP63, DEFB113, SNRNP48, GSTO1,
OR4C45, DNAJB6, TGFBR2, CSNK2A2IP, OTOGL, MINDY4B, CRISP3, IBSP, OR4K17, SSU72L3, IYD, CCDC152, LY86, OR52N4, PMEL, SPATA31D4, SPATA31D3, FGB, FPGT-TNNI3K, CD101, CCDC91, SNTG1, ARSG, CCDC81, SNX24,
OR4A47, GOLGA8B, HSD17B6, TAFA1, KLHL41, TAAR1, ARL17B, OR6C74, OR8B12, OR8G5, TRAF1, PGAP1, FBN2, LARS2, KLRF1, DOT1L, OR8J3, TNFSF13B, ARHGEF9, MCU, ELMOD3, GABPB2, RBM15, GDNF, PPP1R15A,
JAK2, NAGK, PDK4, CCN6, ITPRID1, ZNF24, NIM1K, SCYGR3, FGFBP2, RNASE7, PBRM1, DGCR6L, ANKDD1B, BRMS1L, RPP14, HTD2, STATH, ZNF302, SCGB2B2, PRR20E, PARP8, TGIF2LY, GALNT18, CYFIP2, ADH7,
NUDT6, RBM46, CABLES1, MOV10, ALAS1, ZNF280A, TXNL4A, ARHGEF26, HHAT, MRPL40, IPCEF1, OR10AG1, CCN5, OOSP4A, STRIT1, IGSF11, TEX55, RAB33B, SMTN, LRRD1, NEMF, PRR27, SMC4, ETFRF1, DNAI7,
TRIM64, H3C13, PFKM, LCE1E, CARHSP1, POLR3E, OR4F6, SEPTIN2, PPIG, SLC35F1, TRAPPC12, COMMD3-BMI1, PDK2, NSRP1, CWC27, CPB2, RDH12, ANKRD20A1, CSNK2A3, PCDHB3, MICAL2, ZNF451, CPNE2, SFTPA2, MRPL15,
ZEB2, IL9, AGTR1, GHRH, ATF3, ATG4D, SLC9C1, GNG5, LPXN, IGFL2, SPACA1, ZNF519, TRMU, OR4C13, OR52P1, SNRNP40, OGDH, OR2AK2, GPR32, ARSH, BPIFC, TAF2, KCNF1, SLC22A7, SASS6,
ZNF83, TTLL2, TEX50, NAMPT, LYRM7, DEFB131B, TSR2, ADIG, WWP2, SEMA3A, TERF2IP, FOXD3, MOGAT2, PLSCR2, ABCG1, FABP9, CALHM6, EXD2, PPFIBP1, OR10J5, ZNF620, ZNF619, NUTM1, GOLGA1, PCM1,
SLC25A12, METAP1D, DCPH1, FYB1, DZIP3, OR8S1, DDX56, MALRD1, DNAH11, MLPH, BRPF3, ARMCX5-GPRASP2, SPRY1, RPTN, OBI1, IARS1, ARPC3, ATP5MGL, IGSF6, FAM47C, HTR2A, SYCP1, IGFL4, NME5, KRTAP20-3,
MVD, FABP5, TMEM71, CD40LG, CYTIP, DNAAF19, LRRC3B, SCYGR1, BNIP3L, DDX52, EBLN1, FOLR2, RRH, KBTBD2, CATSPERB, OR11H1, SCAND1, CR1, SCARA3, ANKEF1, FGA, APOBEC1, ZIM3, NME1, KCNH5,
ZDHHC23, ANGPTL1, GPAM, GPSM2, PMIS2, NPIPB12, STX19, TRIM59, EIF3C, TXNDC9, PKP2, BANF2, SREK1, IFNA16, OR5M3, TRPM8, SMAD1, ZNF705G, OR1B1, H2AC12, CLCC1, COPS5, CDH18, MRPS34, MITD1,
MRPL30, LIPI, DGKH, GJA9, NFATC4, TAGLN3, MAGOHB, TGM5, MSR1, PLA2G12B, SPTLC1, SDCBP, GLIPR1L2, OR9K2, TECRL, ISG20, ACOD1, EIF2S3B, SPINT4, ABCA6, GJE1, CTNNB1, PCDHGB7, KRTAP9-4, BPNT1,
ARHGEF2, WDR26, USH2A, OR12D2, DEFB4B, BIVM-ERCC5, BIVM, POGLUT2, RAB14, HLA-A, NUP35, TTC39C, TNKS2, SCYGR2, TMEM139, EYA1, OR5D18, DTWD2, THAP6, PWWP3B, MAGEA8, SERPINB13, STIM2, CFAP126, MS4A4A,
OR2A25, GTSF1, AFM, TRIM49C, TOP2A, ITFG1, CXCL9, CXXC4, MYO16, ARRDC3, CCDC172, SLITRK6, XNDC1N, OR4E2, TBK1, SYT16, SAMD13, NPIPB11, KRTAP19-1, OCRL, SPATA9, CD163, DHRS2, FKBP7, ZKSCAN2,
PKD1L3, FABP12, LRRC28, TTC23, ZNF880, FAM3D, AGR2, PRKG1, OR6C6, ESR2, PRL, NMS, CCDC15, USP5, LOC105378220, RBM44, CHD1L, ZNF433, POLR1E, IL21, MCCC2, DTX4, DRD3, SELENOT, OSTN,
BMX, MIER3, ZAR1, REG3G, ANKRD53, GALNT1, TBC1D22A, NUB1, TRIM42, ADAM18, AAK1, OR6Y1, TBC1D12, CUL4A, FNDC7, FAM240B, GUCA1ANB-GUCA1A, FYCO1, CARD6, OR5L1, TMT1A, GPNMB, HEPACAM2, GABRA2, MAPRE2,
CD163L1, MFF, GPR82, NOX5, RUBCNL, MEI4, GLMN, PTGFR, CCDC191, MAPK6, PMP2, NUBPL, RNF212B, ID3, UGT2A3, YAP1, PCDHGA2, OPALIN, ZCCHC9, OSTC, NAA20, OR6C76, MGAM, VIM, BRIX1,
MMP12, FXN, ERICH2, CKMT1A, CKMT1B, CCDC7, CPO, SPRR2E, HTATIP2, CHAF1A, PLEKHG7, HEATR3, DUSP19, TMEM225, MROH9, PHF20L1, DYNLT5, FIBIN, GYPB, LRRFIP2, SALL4, OR10G9, OR2L2, OR6K6, CR2,
GPR15, RBAK-RBAKDN, TRIM51, MPP2, IFNA17, ACSM3, KRTAP4-3, NEB, LRRK2, AP1AR, F5, LCE7A, SNRPN, CENPK, PPWD1, OTOL1, NUDT4B, IRAK1BP1, ERCC4, PCDHB16, NTS, GALNT3, HSFY1, SYT4, DEFB126,
MYPN, TOGARAM2, CARD18, TM4SF4, BMP4, AK5, EIF1AY, SH3YL1, CRYGC, PCDHA9, ADGRG7, ANTXR2, GMNN, SLCO1B3-SLCO1B7, ICE1, MAGED2, PLPPR2, CDK8, CDK7, IDO2, OR1M1, METAP2, GARIN6, ALG13, ARMCX1,
OR2M3, OR4C16, DNM3, GDA, ZNF224, ATP6V0D2, SMCP, RANGRF, OR4C15, CLDN20, NAALADL2, OR2T12, ADD3, SPATA16, ADH1B, NLRP1, RNF220, GALNTL6, SLC35A3, PLAAT1, PABPC5, POSTN, EFCAB8, RGPD8, OR4N5,
PCDHB1, CELF5, PCDHGB5, SERPINB10, DYNC1I2, MACC1, UGT8, CST8, SLN, PLAU, PEDS1, HSPB8, ATP5F1B, TAS1R2, CCPG1, PIERCE2, TMX1, NCK1, PLA2G12A, ATG101, MAPRE1, CDC42SE1, SND1, TEKT3, PPP1R36,
SDF4, WDR3, UTY, HBQ1, GLI3, NIFK, SLC25A6, XIRP2, CAMK2B, HTRA4, ROBO1, PCNX1, NUBP2, DPEP3, TNPO1, KYAT1, AICDA, RPS24, NBPF4, FAM20B, DCAF8L1, LAMA2, KIFC3, TGIF2LX, SPAG11A,
EFCAB7, TPSB2, ZNF33A, EEF1AKMT2, TRAT1, ZMPSTE24, FAM43A, SF3B5, LSM12, ZFHX3, SLC19A3, GLOD4, MRM3, EVI5, OR56B4, CBX3, HNRNPA2B1, NAA35, IL31, DMAP1, MAGEB2, NXT2, FKBP9, OR5V1, CDK19,
NLRP8, AASDH, PRRG4, RPAIN, GALM, HNRNPA1L2, TUBGCP3, FMO3, NANS, TYK2, NPIPB15, TRAPPC8, WAC, STK4, PM20D1, SMIM10L2B, HDGFL2, NAPG, DHDDS, SLC35G3, HABP2, TRIM13, ZBTB35, TCEANC2, MTHFD1L,
RGS18, DSG4, BCAS3, NR2C2, CREB5, SEC24D, OR4C5, COMMD9, CCDC160, SLC9C2, EDN1, MMAB, SLC25A26, BPY2C, DHX36, CYP2J2, SIRPD, PCDHGA5, RPL14, NUP107, FGL1, BTN1A1, CWF19L2, ZNF583, DEPTOR,
FBXO25, CCAR1, TKTL2, SMARCAL1, IGSF5, A1CF, TBPL1, OR10H2, EXTL3, LRRC9, MAP2K5-DT, SERPINA9, HUS1, OR4C46, ECSIT, RBBP7, MAP3K4, SAMD9L, DHX35, OR56B2, XKR3, FSIP2, RSBN1L, EMB, OR5K2,
TMEM141, NOP56, TMEM17, C3AR1, DES, TNFAIP2, PCNX4, SLC22A5, TARP, ZNF317, TRMT13, AFG2A, BUD13, CHCHD5, SPATA13, CFAP299, OR14I1, FABP4, RPL30, WNT8A, NOPCHAP1, BIRC6, BOLA1, H2AC21, TGFBI,
UBLCP1, TMEM169, SETD4, FFAR4, PRPS1L1, MRPL19, OR6C1, CHCHD1, N4BP1, ADGRE5, NUP205, RTCA, CLASP1, SBK3, KMO, GLT6D1, ASMT, LYG1, IL5, MTAP, MED17, NDEL1, ZNF608, ANGEL1, UBXN4,
RPS10, ABCB5, HIGD1B, RNF180, MYH10, RRP12, BSPRY, MLIP, MINDY2, NGDN, ZNF84, HEY2, FAH, SLAMF7, OR1D5, THG1L, ZBED11, ZSCAN20, PYDC2, ARF4, GPM6A, ITGB1, GFPT1, HADHB, MRNIP,
OR13G1, CCDC18, KRTAP10-11, LDHAL6A, ANKRD42, ZNF234, SEC24A, RBL2, PPP1R11, USP17L7, TMEM165, USP27X, TMEM209, ZNF396, CSAG2, ZNF43, GPR87, MAP3K7CL, PPIP5K2, GIN1, CSDC2, MRPS25, YWHAQ, CENPI, SARS2,
KRTAP21-2, MCMDC2, TAX1BP1, ZFY, TBP, RIMBP2, HSD3B2, ARL13A, SLC18A1, SGCZ, IL18RAP, GORAB, MYT1L, BBX, OR11L1, UQCRC2, RGS22, ZFP30, PHYHD1, FANCD2, TMEM81, CRYGS, TBC1D32, TAC4, CFH,
OR4K2, FAM156A, REDIC1, IL3RA, TOMM70, PCDHGB3, TPGS1, MYL7, FABP3, ZNF691, ECT2, CFAP54, SLC22A15, RPS6KA6, EXOSC3, ERI1, SNRNP35, INPP4A, MFN1, B3GALT2, DAD1, ZNF17, TRIM49D2, NELL2, IGSF1,
GOLT1B, CA3, TMEM236, TAFA2, ROCK2, NDUFC2-KCTD14, XCL2, SACK1B, SLC17A1, GPA33, CLDN12, AFG1L, MS4A2, MOGAT3, AKNAD1, DTX3L, SLC10A5, OR13C8, ASB13, TTC36, SEL1L3, CSNK1A1L, PAICS, CAMLG, SNX10,
FIGNL1, GABRG1, ARHGAP8, OR10G8, CDCA7, SCGB2A2, NR1I2, NME4, TFG, MYZAP, SELENOP, IAPP, ZBTB10, KRT32, CEP41, ZNF114, PCMTD2, FLYWCH1, LONP2, CYP3A5, BCO2, ZC3H11B, LAMA4, ZCRB1, MAST4,
NGLY1, SUPT6H, CEP63, PRB3, SLC71A1, PTPRQ, KIAA0408, EPYC, UHMK1, RIPOR3, CEPT1, SPINK5, GCM1, TRIM49, OTX2, CNEP1R1, GZMH, GLIPR1L1, KLRC4-KLRK1, PPP2R3B, MRPL37, RGS4, SOSTDC1, GOLPH3L, M1AP,
MIPEP, PMF1-BGLAP, TMED7, PTHLH, PDHX, ATF6, CNTNAP4, FAM47B, GLB1L3, TNKS, TOMM40L, VPS13A, GLRA3, PICK1, FAM151B, SSX4, ZNF417, OR5T1, LRRC46, FTSJ1, LRRTM1, TMEM260, STMND1, ZNF233, OR10A3,
IQCF6, ZFX, PRR20G, BBOX1, ANGPT4, TRPC7, UNC45A, DUXB, CAVIN4, CALHM4, VXN, CLEC12B, PRODH2, PCDHGA10, ZNF532, SLC30A7, NEU3, RPL11, IST1, GRID2, OR4C6, GPATCH2, STAC, PPP1R2C, MLANA,
RRP1B, CDKAL1, SULT1A2, MNT, RFTN2, MOCS2, DEFA5, IL36R, CNTF, LPAR4, RNLS, UBR2, NOL6, KIF24, NUDT2, OR9Q2, RND3, KLRK1, UQCC3, CFHR5, MMP13, GARIN2, ALDH9A1, ZNF551, POFUT4,
FASN, PLCD4, OR4K5, SPINK6, ZNF85, SLC28A2, TIPARP, TRIM63, LMNTD1, PTPRC, MYH8, COX4I1, LMO1, OR10X1, MIDEAS, B3GLCT, SCYL2, MAP1LC3B2, SATL1, ZNF711, TYMS, MRGPRX3, KDM4F, KRTAP20-4, CDCA5,
CHAMP1, PDPK1, PROC, RWDD2A, FMO5, ACSM4, OR3A2, DEFB131A, PANX3, COL10A1, KIAA0513, IFI44, PHC1, CRIPT, ADAMDEC1, SULF2, SULT1C3, PARN, UBQLNL, KIF16B, HNF1A, PYROXD1, OR56A5, H2BC18, SLC38A1,
FUT4, PIWIL4, FUNDC2, MYCN, TRPA1, SLC5A4, PRAMEF2, KLRC2, PCNA, CDS2, DMD, WDR11, CRLS1, CCDC148, MTG2, TSFM, WNT16, PCDHGB2, TOPORS, SFT2D1, NSF, PSME1, RERGL, TBXAS1, CUL4B,
IL34, CNOT10, CKAP2L, RD3L, SUPT20HL1, NME1-NME2, OTOR, GLCE, IFI44L, PAFAH1B1, BCKDK, NR1H4, DEFB105A, RIOK2, SWT1, APBA2, KRTAP3-2, SH3GL2, MUC7, WDR72, MRPL10, LUM, RAP1B, RESF1, ZPBP,
SH3RF2, PDE8B, EXT2, SUMO4, CPHXL2, GCLC, RPS6KB1, OR2M2, MT1B, KDM2B, RLN3, KCNJ16, SERPINB3, FITM1, ST8SIA5, SERTM2, SHLD2, PREX2, CASS4, FCGR1A, KDM3A, LIMS1, HLA-G, DOK5, PCDHB14,
SLC35F3, ZNF331, SLC39A12, FSTL5, IQCF2, AFTPH, IL36RN, ENPP4, SMIM43, EZHIP, FBXO38, RAB9B, CLEC16A, SLC45A2, KRR1, SRSF9, MTX2, AREG, MAT2B, UQCRQ, PRNP, ARL8B, ZNF268, IFNW1, LEAP2,
ESM1, TRIM22, SCML4, OR13C5, RRAGB, POLR3B, MARCHF2, ZNF227, CDC42SE2, OPRM1, MTFP1, NKAPD1, KRT12, CDK15, ZBTB38, CILK1, SLC22A10, WDR20, CFHR4, LRRTM3, TIGD3, PRB4, MARCHF7, P2RY14, CSTL1,
NYAP2, YAE1, CFAP96, STS, NPIPB3, NPIPB4, CPB1, SCG2, ERMN, INTS6L, AOAH, FPR1, EPHX4, OOSP1, NADSYN1, DHCR7, OR56A4, CLRN1, TEK, LEMD3, RALYL, PCDHA2, NXF2B, OR1Q1, BPGM,
VDAC2, ASB9, USP43, RARS2, ORC3, ATP1B3, AKR1C8, MBD3L2B, PCDHB2, NPIPA5, FAM32A, KRTAP13-1, EIF4EBP2, DNAAF4, MED12, ATP13A4, OR4K15, OOSP2, MYBPC1, WDR17, SLC38A11, ACY1, IL26, FANCL, ESCO2,
APCS, IRAK3, FASLG, OR6B1, ATP6V1G2, H2BC12, IQCF5, OR6S1, ZFAND6, CNGA3, ZNF160, RALGPS2, SYTL5, BOLL, USP50, KRTAP19-6, FCRL4, ZNF771, FAM135A, PRDM9, POMGNT1, GPRC6A, WDR76, MFAP1, OR2M5,
CSGALNACT2, DAB2, MYO1H, ABCC11, UTP14C, IFNA10, PCDHA13, TRIM49B, CYP4B1, SAMSN1, LBR, KRTAP6-1, TMEM232, RPE65, LSM11, SLC4A9, INSIG2, KLHL8, CTXN3, PTRH2, RAD54L, CHMP7, OR13C9, LTBP1, MEF2C,
IL2, LY6G6F-LY6G6D, KIF3B, SAMD7, CAPN13, GPC3, KANTR, PPT2, TCIM, KYNU, FAM174B, HTN3, SELENOI, CUTC, CEP89, HLA-F, NT5C3A, TNFRSF19, WDR74, CDCA3, TRIM77, EHHADH, CPA2, H3-5, SMR3A,
KCNMB3, RBM7, ECPAS, ADPRH, PHF3, FAR1, SH3BGRL, KRT28, THEMIS, RHOBTB3, OR5M1, TLR8, OR56B1, DDX18, NR2F2, CCDC179, NDNF, DUS4L, OR8J1, TRIM24, ZNF222, OR2C3, PPP2R5B, SYVN1, MC2R,
FBXO28, PTPRU, CD226, OR5W2, PCED1B, CPHXL, NDRG1, IFNA13, DEFB107B, AGTR2, P2RY13, SPATA31G1, RAP1A, ZSCAN5C, USP18, NPR2, ZNG1E, C1QTNF1, RBBP5, OR10Z1, RAB34, LGSN, PPP1R9B, FOXN3, RPA4,
CCDC82, JRKL, BTBD8, ADAMTS6, GRIA4, SHROOM3, TPST2, EFCAB10, TPBG, UCN3, KRTAP7-1, LRP1B, RGS20, TBL1X, GABRR3, TMEM178A, CD84, ZNF596, ZSCAN4, CAPNS2, ANO3, TAL2, GARS1, PPM1A, ACSM1,
PCDHA12, ZNF804A, LYZL1, FGF12, ZSCAN12, ANK2, TMTC3, CALCRL, XAGE2, HLA-DQA2, ADHFE1, KRTAP4-8, POLR3G, FCRL5, SPRR2A, EP300, CACNA1C, KRTAP6-2, SRBD1, HSFX2, YTHDF3, KRTAP13-2, TM4SF20, OR2T10, OR6N2,
LYRM9, DDX60L, ROS1, SLC25A33, IFNA1, SNX2, TMEM242, ATP11C, IL24, CLEC3A, IL31RA, SPINK7, SOCS4, MGAT4A, H2BC11, UGT2B11, OR5K4, TMEM150B, CD68, SLC9A9, PCDHA5, OR2A2, SLC38A6, GANC, DDHD2,
LGI1, ZNF345, SPART, ASCL3, KRTAP19-7, OR52N5, AGXT, MRPL50, XAGE5, KRTAP4-11, CENPF, OR13A1, MRPS21, GALNT5, PCDHA1, OR52E6, KRT24, DSPP, AZIN1, EMCN, RBM33-DT, LEKR1, TSHB, ZNF397, TPH2,
SLC1A3, LY6S-AS1, CALCB, ADAM22, PPP1R16B, LRRC70, UGT2B15, PGAP4, SLC31A2, GSTA1, TAAR9, ATP2C1, FOXR1, SLC25A15, CHIC1, POLN, HAUS3, TNRC18, RPS3, LIPF, ZNF66, OR8J2, PAPOLA, TRIM51G, TMPRSS4,
IRF1, CDC14A, SH3BP5, ZNF575, PDXDC1, OR4D6, ICOS, SP2, L3MBTL3, VIT, INSYN2B, LSM6, GSTA3, SLCO1C1, HPGDS, FGF7, ASAH2B, ABHD10, SLC14A2, IFNA21, FRMPD2, ALDH3B2, DDX3Y, TAS2R20, DIMT1,
IPO11, PTCHD4, OR5AK2, CAMK4, OR5P3, OR5AS1, EVI2B, DCPS, UBAP1L, RBMXL2, PDCD2, EVI2A, OR1I1, HAO1, M6PR, POU1F1, ZBED6, ZC3H11A, GBP5, RETSAT, RPS12, KRABD1, AEBP2, SMIM7, HMGXB4,
XPC, LSM3, RAD51C, CHMP4B, AMOTL1, PORCN, CCDC107, HERC5, SYT15, ARMCX5, LENG8, DAND5, KRTAP21-1, RIPOR1, ITFG2, VPS35L, AMBN, CNNM2, CCR2, KIF2A, PPP4C, FOXL1, THAP8, SPSB4, PLXNC1,
PLCXD3, ESX1, NDST4, OSBPL9, BCLAF1, NME6, CLHC1, FUT8, SUMF2, CLEC4F, PPP1R3A, DCK, PRIM2, CPSF1, PEBP4, CORO1A, NXT1, APOL5, HDAC6, ELMO1, SNRPB, FUBP3, CRY1, GOLT1A, ELANE,
WDR12, GRK3, DCAF4L1, LAP3, CRTAP, STK35, ATXN7, HACL2, WBP2NL, THADA, OR2A14, SLC4A10, KRABD4, PPP2R1B, LORICRIN, CTNND1, BTBD18, NKX2-1, RAB26, DIDO1, DHRS12, KIR3DL2, USP8, SLC30A3, IQCK,
TBC1D3I, ZNF25, KCTD8, USP9X, GRAMD1A, CD37, CH25H, AGBL5, WDR18, CMTR1, ZZEF1, RHOBTB2, MAGEA1, NUF2, RUNX1T1, NPR1, ZNF548, NUTM2G, SORBS3, RPL27, COX10, TIMM22, ZER1, TRPC6, NXF2,
TLCD3B, SLC20A2, RXYLT1, VARS2, GNPDA1, TTC27, NPHP1, CREBRF, ZNF700, SCPPPQ1, USP32, TP53I11, DPY19L2, DDAH2, HBS1L, MAT1A, WDR5, CD46, CATIP, SLC35G2, TEX47, TGFBR1, SLC37A2, METTL1, MATN2,
ENDOG, ATAD5, IGF2R, ARMCX2, COMMD3, ASB4, RIOK3, COLEC11, CCDC116, GPR155, HELQ, MRPS18C, PRKCH, PRAMEF12, CYP2D7, SLC7A5, MAPK1, GPR85, OSBPL10, NPIPA2, NUP214, AQP9, SPNS1, PDE2A, OR2A1,
HVCN1, TAS2R3, DDX43, PCARE, PARP11, CEP83, MYL6B, ZSWIM1, SNAP23, MPG, SELE, GDPD4, CACNG5, GJA8, RAD51B, FASTKD1, SYNE2, RBFA, MOSPD3, IKZF5, ASXL3, GRPEL1, TMEM125, TUT1, EPB41,
SPON1, CLEC4C, SERPINA2, NT5DC3, DCTN3, TMC3, COQ9, CIAPIN1, PSMB1, AATF, GIMAP7, PTPMT1, CMKLR1, XRN2, LDHA, CALCA, TMEM219, CLDN4, TSPAN32, AEN, NT5DC1, IFT74, UTP11, JHY, ARHGAP11A,
ANKRD33, MYDGF, SIRPB2, MTHFD2L, SACK1D, METTL17, N4BP2L2, THSD7A, LGALS9C, STX11, VCY, CCNB3, MPV17L2, PEX3, EFHD1, RNASEL, MLH1, EPM2AIP1, ZNF784, SLC25A44, OR52B4, COG3, KCNMA1, STOX1, PCMTD1,
RAP1GAP2, RPP30, EIF1B, NIT2, TOM1, CNKSR2, HOXA11, APEX2, CHURC1, GTF2B, ACSBG1, NPRL2, MPV17L, AWAT1, HEG1, DEFB1, RIT2, RNASEK, KRTAP1-4, IGSF8, RRM1, ADGRD1, SUPT3H, SLC25A16, DLEC1,
SMCO1, IFT70B, CHGA, SETD1B, MEF2D, RAD23B, PRKG2, ARFIP1, NAV1, POLH, ODAPH, CTXN2, PLPP6, TMEM74, MMP1, AKNA, TEFM, MMP3, POLM, PSG8, RAB3C, EOLA2, CRHBP, DKC1, RPAP1,
SPMIP3, ADPRM, UGT1A3, MSANTD3, RO60, SLC39A5, PNN, OR10A5, PTPN11, PUS3, MARK3, CTHRC1, VSTM1, GATB, CEACAM21, MYO1B, MSL3B, EPB41L5, UNC45B, CRBN, DERA, SIRT4, POTEH, DUSP13B, EIF2B3,
HEATR5A, CCL7, NEK7, HSD17B3, DNTTIP2, TYR, ORAI1, CHST12, OR4A15, NREP, PHOSPHO2, KLHL23, CFAP210, DEFB106A, MYH15, PPP1R26, FOSL2, DNAJC25, DNAJC25-GNG10, MTFR1, FBXO46, DHRS7, MOCOS, GAPVD1, SCG3,
FAM170A, ANKRD28, KLHL9, FNDC9, EDEM2, PCYT1A, MED11, JMY, DMGDH, SSTR1, HYLS1, SH3GLB1, TIMM50, MEMO1, CRK, CCM2, CXCL17, SYCP3, CTTNBP2NL, HEMK2, PTP4A2, DNAH12, FBXO27, TIRAP, PAX1,
MPZL3, TPK1, REG4, PMP22, UCK2, BRINP2, CYP4X1, MDFIC2, CCNL1, IQCB1, CFHR2, HDX, UBOX5, AQP11, KRTAP22-1, OPN5, ECHDC1, SMARCA5, CARD8, ZBTB1, PKIG, RPS9, ZNF780A, MYCT1, EIF3H,
UBXN10, GIPC1, UBA2, TSPAN33, LCLAT1, HAVCR2, GFI1B, PRRC2A, MC4R, NRSN1, HSPBAP1, GNAL, RPL6, SNTN, ZNF718, STAT3, AGMO, OR7C2, KDM1A, TEX46, OR4F17, YIPF6, GPX8, TBCEL, LINC02854,
REX1BD, GRIA1, TPD52L2, OR12D3, OOEP, FAM124A, CYP2C18, PRP4K, FMR1, C5AR2, AKR1C4, CYP2E1, IL36A, PNPT1, SLC23A1, MATR3, MRPS31, NXNL1, RTEL1, DCBLD2, SERPINB1, CTBS, LRRC37B, OR9A2, CNTNAP3B,
CNTNAP3, AFF1, SEC11C, VKORC1L1, CEP55, E4F1, CENPVL1, TBC1D1, FEZF1, ABCC10, OR5H6, CUL1, KRTAP1-5, IFNL1, EML6, TYRO3, SPRY3, TMBIM4, KLHL15, LRIT2, WASL-DT, LDHAL6B, ATXN2L, GID8, PHOX2B,
ITIH2, CTSB, POLR2L, ZNF426, QDPR, CUTA, ABCC9, SLMAP, FAM13C, METTL14, OR5H15, EPC1, TARS1, GATM, AFG2B, ZSCAN23, OR13C2, G6PC1, NPIPB6, GRPR, OR5K3, DDI1, STPG4, PPP1R12B, SNIP1,
KLK9, SLC7A8, DNAJC5G, C2CD4A, KRT23, PCDHB11, ARMC8, C1QTNF4, FUT2, G3BP2, UXT, LYG2, DCT, RPH3A, FFAR3, VN1R2, EID3, UCHL3, COMMD6, SLC17A2, DEPDC5, TMEM145, RAD23A, ZNF217, FBXO6,
TDG, UQCC6, ASB5, FOXB2, XRCC1, CNTD1, METTL8, KRTAP22-2, GPBP1, TMPO, OR6N1, PDE6H, SPACA5B, WWTR1, EHD4, VPS18, KRT79, PDE4D, NBPF20, DHRS7C, ZBTB20, PCDHAC2, TBX4, FGG, ZFP91,
SLC9B1, RAP1GDS1, CRYGB, INTU, IFNAR2, CCDC182, TTC12, ZNF514, ZNF2, PATL2, COX7A2, MRPL24, CLEC2A, UNCX, LTBP4, TCTN2, DEDD, NAA15, NT5M, MAML1, SH2D3A, PIGG, ZNF721, FIP1L1, EEF1B2,
NDUFS1, ANGPT2, MANEAL, ZNF761, EHD3, CAPN14, TAF7, CCNY, MSH6, ATP5MG, MRPL36, CFAP20DC, ACOT1, ARHGEF38, AGAP6, ZNF879, PNRC1, ZNF485, TBC1D25, ZNF492, ERCC6L, NOBOX, CTAGE9, CTAGE6, DTL

Gene set: PAX3
paired box 3. This gene is a member of the paired box (PAX) family of transcription factors. Members of the PAX family typically contain a paired box domain and a paired-type homeodomain. These genes play critical roles during fetal development. Mutations in paired box gene 3 are associated with Waardenburg syndrome, craniofacial-deafness-hand syndrome, and alveolar rhabdomyosarcoma. The translocation t(2;13)(q35;q14), which represents a fusion between PAX3 and the forkhead gene, is a frequent finding in alveolar rhabdomyosarcoma. Alternative splicing results in transcripts encoding isoforms with different C-termini. [provided by RefSeq, Jul 2008] (NCBI Entrez Gene Database, 5077)
Link: https://ncbi.nlm.nih.gov/gene/5077
